microRNA set: NONHSAG012509
Species: Homo sapiens
Database: miEAA, NPInter precursor

microRNAs (2):
- hsa-mir-24-1
- hsa-mir-32
